Organism: Caenorhabditis elegans
Source: WormBase phenotype annotations

Genes whose perturbation gives this phenotype (21):
- skn-1 (BZIP domain-containing protein;Protein skinhead-1): (RNAi) WBPaper00041701
- prdx-2 (Peroxiredoxin prdx-2): (allele) WBPaper00032399
- K08A8.8 (ncRNA): (allele) WBPaper00032209
- aat-3 (Large neutral amino acids transporter small subunit 1): (RNAi) WBPaper00042390
- mdt-15 (Mediator of RNA polymerase II transcription subunit 15): (RNAi) WBPaper00031850
- mlk-1 (Mitogen-activated protein kinase kinase kinase mlk-1): (allele) WBPaper00032209
- sod-3 (Superoxide dismutase): (allele) WBPaper00034661
- cdr-4 (CaDmium Responsive): (allele) WBPaper00031378
- mek-1 (Dual specificity mitogen-activated protein kinase kinase mek-1): (allele) WBPaper00032209
- C08A9.3 (SID1 transmembrane family member 1): (allele) WBPaper00034661
- aat-1 (Large neutral amino acids transporter small subunit 1): (RNAi) WBPaper00042390
- T08G5.1 (Titin): (allele) WBPaper00034661
- osm-3 (Osmotic avoidance abnormal protein 3): (allele) WBPaper00003464
- aat-2 (Amino Acid Transporter): (RNAi) WBPaper00042390
- pmk-1 (Mitogen-activated protein kinase pmk-1): (allele) WBPaper00040454
- ced-4 (Cell death protein 4): (RNAi) WBPaper00041701
- K08A8.4 (ncRNA): (allele) WBPaper00032209
- nlg-1 (Carboxylesterase type B domain-containing protein;Neuroligin-1): (allele) WBPaper00035615
- kgb-1 (GLH-binding kinase 1): (allele) WBPaper00032209
- shc-1 (SHC-transforming protein homolog 1): (allele) WBPaper00032209
- mtl-2 (Metallothionein-2): (allele) WBPaper00034661

Further genes annotated to more specific terms (142):
age-1, aip-1, akt-1, B0024.4, bcmo-1, bcmo-2, C18D11.3, C29F7.2, cdf-1, cdf-2, cdr-1, cha-1, chca-1, clec-12, clec-13, clec-15, clec-210, comt-5, cutc-1, cyp-13A4, cyp-13A5, cyp-13A6, cyp-33C5, cyp-33C7, daf-10,
daf-11, daf-12, daf-16, daf-18, daf-2, daf-3, daf-7, djr-1.1, dpt-1, dpy-7, droe-8, F08B1.8, F08H9.11, F40G12.13, F40G12.14, F42C5.3, F44E5.4, F44E5.5, F49H6.5, F53H2.1, F59B1.8, fbxa-158, fbxa-163, gcs-1, glo-1,
glo-3, glrx-21, grk-2, gst-19, gst-37, gst-38, gst-9, gtl-2, haly-1, hcf-1, hif-1, hizr-1, hmt-1, hsp-16.1, hsp-16.11, hsp-16.2, hsp-16.41, hsp-70, hsp-90, jnk-1, K09D9.1, kel-8, lev-1, lipl-4, lpr-5,
max-2, mev-1, mfsd-13.2, mig-2, mrp-1, msp-152, msp-33, msp-40, mtl-1, mul-1, natc-1, nsy-1, numr-1, numr-2, oac-14, ocr-2, osm-9, pals-12, pals-3, pals-33, pcs-1, pdk-1, pdr-1, pgp-1, pgp-2,
pgp-5, pink-1, plpp-1.2, pud-4, R13H8.3, R13H8.5, R13H8.6, rol-8, sek-1, smf-1, smf-2, smf-3, snb-1, sod-2, sqst-3, sup-39, sur-7, T08E11.1, T12D8.5, T16G1.6, T27E4.10, T27E4.11, T27E4.12, T27E4.22, taf-9,
thoc-5, tir-1, trt-1, ttm-1, ugt-1, ugt-62, unc-17, unc-29, unc-38, unc-49, unc-63, unc-75, vhp-1, W01A11.1, W02B3.8, W09D6.9, ZC196.9

Phenotype: metal response variant
Animals exhibit variations in their response to a specific metal compared to that observed in control animals.
Identifier: WBPhenotype:0000591
Parent terms: is a organism environmental stimulus response variant
Child terms with annotated genes: copper response variant (28); cadmium response variant (104); zinc response variant (9); manganese response variant (10); magnesium hypersensitivity (1); mercury hypersensitive (1); cobalt hypersensitive (1); arsenic hypersensitive (7); silver hypersensitive (10); selenium response variant (24); iron hypersensitive (1); nickel toxicity resistant (2)
